Organism: Caenorhabditis elegans
Source: WormEnrichr library Phenotypes WormBase 2018
Set type: genes associated with a phenotype

Genes (36):
- abi-1 (SH3 domain-containing protein)
- abtm-1 (ABC transmembrane type-1 domain-containing protein;Iron-sulfur clusters transporter ABCB7, mitochondrial)
- aph-1 (Gamma-secretase subunit aph-1)
- apx-1 (Anterior pharynx in excess protein 1;Delta-like protein;EGF-like domain-containing protein)
- arx-2 (Actin-related protein 2)
- arx-6 (putative actin-related protein 2/3 complex subunit 4)
- arx-7 (Actin-related protein 2/3 complex subunit 5)
- bus-8
- bus-8A (Ovule protein)
- cdc-73 (Cell division cycle protein 73)
- ctr-9 (RNA polymerase-associated protein CTR9)
- cyk-4 (Rac GTPase-activating protein 1)
- dhc-1 (Dynein heavy chain, cytoplasmic)
- F12F6.20 (ncRNA)
- frk-1 (Fer-related kinase 1)
- gex-2 (Cytoplasmic FMR1-interacting protein homolog)
- gex-3 (Membrane-associated protein gex-3)
- glp-1 (glp-1/Notch intracellular domain)
- hmp-1 (Alpha-catenin-like protein hmp-1;Vinculin)
- hmp-2 (Armadillo/beta-catenin-like repeat protein;Beta-catenin-like protein hmp-2)
- hmr-1 (Cadherin-related hmr-1)
- leo-1 (RNA polymerase-associated protein LEO1)
- mig-5 (Segment polarity protein dishevelled homolog mig-5)
- nhr-60 (Nuclear hormone receptor family member nhr-60)
- pafo-1 (RNA polymerase II-associated factor 1 homolog)
- pen-2 (Gamma-secretase subunit pen-2)
- pop-1 (Protein pop-1)
- pst-1 (Adenosine 3'-phospho 5'-phosphosulfate transporter 1)
- rib-1 (Exostosin-1 homolog)
- rib-2 (Exostosin-like-3 homolog)
- rtfo-1 (RNA polymerase-associated protein RTF1 homolog)
- vab-1 (Ephrin receptor 1)
- vab-23 (C4H2-type domain-containing protein)
- vpr-1 (Major sperm protein)
- Y52B11A.11 (DE-cadherin-like Ig-like domain-containing protein)
- zen-4 (Kinesin-like protein)

Set: ventral enclosure variant WBPhenotype:0001566
